Organism: Homo sapiens
Source: Harmonizome dataset HMDB Metabolites of Enzymes
Set type: metabolite
Association: protein-metabolite associations by manual literature curation
Measurement: association by literature curation

Genes (34):
- CD36 (CD36 molecule (CD36 blood group))
- CETP (cholesteryl ester transfer protein)
- PNLIPRP1 (pancreatic lipase related protein 1)
- PLB1 (phospholipase B1)
- MTTP (microsomal triglyceride transfer protein)
- P4HB (prolyl 4-hydroxylase subunit beta)
- APOA5 (apolipoprotein A5)
- PNLIP (pancreatic lipase)
- PNPLA3 (patatin like domain 3, 1-acylglycerol-3-phosphate O-acyltransferase)
- DGAT2 (diacylglycerol O-acyltransferase 2)
- LIPC (lipase C, hepatic type)
- LPL (lipoprotein lipase)
- CPT2 (carnitine palmitoyltransferase 2)
- CES1 (carboxylesterase 1)
- CPT1B (carnitine palmitoyltransferase 1B)
- APOB (apolipoprotein B)
- MOGAT1 (monoacylglycerol O-acyltransferase 1)
- SLC27A1 (solute carrier family 27 member 1)
- APOE (apolipoprotein E)
- CEL (carboxyl ester lipase)
- MGLL (monoglyceride lipase)
- APOC3 (apolipoprotein C3)
- LIPF (lipase F, gastric type)
- LIPA (lipase A, lysosomal acid type)
- LIPE (lipase E, hormone sensitive type)
- DGAT1 (diacylglycerol O-acyltransferase 1)
- LIPG (lipase G, endothelial type)
- PNPLA4 (patatin like domain 4, phospholipase and triacylglycerol lipase)
- PNLIPRP2 (pancreatic lipase related protein 2 (gene/pseudogene))
- MOGAT3 (monoacylglycerol O-acyltransferase 3)
- CPT1A (carnitine palmitoyltransferase 1A)
- APOA4 (apolipoprotein A4)
- APOA1 (apolipoprotein A1)
- MOGAT2 (monoacylglycerol O-acyltransferase 2)

Set: TG(18:2(9Z,12Z)/24:0/20:2n6)
Link: http://www.hmdb.ca/metabolites/HMDB52488
